Gene set: protein prenylation
Species: Homo sapiens
Database: Harmonizome dataset GO Biological Process Annotations 2025
Description: The covalent attachment of a prenyl group to a protein; geranyl, farnesyl, or geranylgeranyl groups may be added. (Gene Ontology, GO_0018342)
Link: http://amigo.geneontology.org/amigo/term/GO:0018342
Set type: biological process
Association: gene-biological process associations from curated gene annotations
Measurement: association by literature curation

Genes (10):
AIPL1, CHML, CHURC1-FNTB, FNTA, MPZ, PGGT1B, PLPP6, RABGGTA, RABGGTB, RCE1
